Organism: Homo sapiens
Source: Rat Genome Database disease ontology annotations
Evidence codes: IAGP association of genotype and phenotype

Genes annotated directly (1):
- VHL (von Hippel-Lindau tumor suppressor): IAGP from ClinVar; IAGP from ClinVar PMID:10567493; IAGP from ClinVar PMID:11505222

Disease: cerebellar angioblastoma
A hemangioma of the cerebellum that tends to be associated with von Hippel-Lindau disease. (Merriam-Webster)
Identifier: DOID:6500
Synonyms: cerebellar hemangioblastoma; hemangioblastoma of cerebellum
Parent terms: is a carcinoma; is a cerebellum cancer; is a central nervous system hemangioma; is a hemangioblastoma
